Organism: Mus musculus (genes given as human orthologs)
Source: Harmonizome dataset MPO Gene-Phenotype Associations
Set type: phenotype
Association: gene-phenotype associations from phenotyping studies of knockout mice
Measurement: association by various assays depending on phenotype

Genes (28):
JAG2 SEC24B EYA1 NR2F1 DCHS1 MYO7A PCDH15 USH1C BBS1 ADGRV1 LRTOMT VANGL2 VANGL1 FAT4 SCRIB LRP6 MKKS MYO6 USH1G FGFR1 MKS1 CDH23 CELSR1 PTK7 PTPRQ
DVL3 BBS4 CLRN1

Set: abnormal orientation of cochlear hair cell stereociliary bundles
misorientation or rotation of inner and/or outer hair cell stereociliary bundles, resulting in defective planar cell polarity of the inner ear sensory epithelium (Mammalian Phenotype Ontology, MP_0004522)
Link: http://www.informatics.jax.org/searches/Phat.cgi?id=MP:0004522
